GO0010634 positive regulation of epithelial cell migration
Rattus norvegicus, miEAA, miRWalk GO mature

microRNAs (1):
- rno-miR-494-3p
